Organism: Saccharomyces cerevisiae S288C
Source: Saccharomyces Genome Database phenotype annotations

Genes whose perturbation gives this phenotype (100):
- ACM1 (Acm1p): null, classical genetics, elevated temperature (37°C) | strain background contains cdc, expression of the acm1-T161A mutant does not rescue spindle morphology defect PMID:22189709
- AME1 (Ame1p): conditional, classical genetics, elevated temperature (37°C) | alpha-factor block release, severe spindle defect; spindle poles separate but there is no detectable anaphase spindle, kinetocho PMID:19952112
- APC11 (anaphase promoting complex subunit 11): conditional, classical genetics, elevated temperature (37°C), arrest in G2/M as large-budded cells with short mitotic spindles PMID:10888670
- ARC35 (Arc35p): conditional, classical genetics, elevated temperature (37°C), accumulation of cells with short metaphase spindles with one end at the bud neck and the other adjac PMID:10639338
- ARP1 (actin-related protein 1): null, classical genetics, spindles often confined to the mother, and oriented at an angle to the mother-bud axis instead of al PMID:8069915; overexpression, classical genetics, spindle orientation is altered PMID:8069915
- ARP10 (Arp10p): null, classical genetics, small defect in spindle positioning PMID:18221362
- ARP4 (Arp4p): conditional, classical genetics, elevated temperature (37°C), elevated incidence of spindle elongation and spindle breakage associated with lagging chromosomes in PMID:17452364
- ASE1 (Ase1p): unspecified, classical genetics, elevated temperature (37°C), many large budded cells with short bipolar spindles, some large budded cells with single poles, and  PMID:7559759; null, classical genetics, anaphase spindles PMID:18194531; repressible, classical genetics, metaphase, strong decrease in metaphase spindle size relative to wt PMID:36884292
- ASK1 (Ask1p): conditional, classical genetics, elevated temperature (35°C) | α-factor block release, abnormal spindle morphology at 90 min after α-factor synchronized cells are shifted to the non-permi PMID:11799062; conditional, classical genetics, elevated temperature (37°C), large-budded cells arrest, the majority displaying short mitotic spindles and a minority with partia PMID:11756468
- ATG11 (autophagy protein ATG11): null, classical genetics, elevated temperature (37°C) | alpha factor block release, null mutant displays the 'daughterly' phenotype, the movement of mitotic spindles into daughter cell PMID:40173187
- BBP1 (Bbp1p): conditional, classical genetics, elevated temperature (37°C), 99% of large budded cells fail to form a proper bipolar spindle in mitosis due to a failure to assem PMID:10654940
- BIK1 (Bik1p): null, homozygous diploid, reduced temperature (14°C) | alpha-factor block release, short anaphase spindles relative to wt; spindle elongation often confined to the mother or daughter  PMID:2277073; reduction of function, classical genetics, elevated temperature (37°C), decrease in the number of post-anaphase cells with long spindles and segregated DNA; increase in pos PMID:7559759
- BIM1 (microtubule-binding protein BIM1): null, classical genetics, elevated temperature (38°C), spindles in large-budded cells are aberrant, being short and asymmetrically located between mother a PMID:9398684; null, classical genetics, metaphase, shorter initial and maximal metaphase spindle length relative to wt; spindle length displays frequen PMID:36884292
- BIR1 (survivin): unspecified, classical genetics, anaphase spindles are shorter as compared to wt PMID:16381814
- BRN1 (condensin subunit BRN1): conditional, classical genetics, elevated temperature (37°C), thick intermediate anaphase spindles relative to extended spindles in wt cells; spindle often associ PMID:10749930
- BRR6 (Brr6p): conditional, classical genetics, elevated temperature (37°C), percentage of large budded cells containing a monopolar spindle increases to 54% at 37 deg C, and 35 PMID:34549174
- BUD6 (formin-mediated actin nucleation enhancer): unspecified, classical genetics, preanaphase spindle alignment is defective PMID:22608510
- CBF2 (Cbf2p): conditional, classical genetics, elevated temperature (37°C), spindles are longer than wild-type PMID:25318669
- CCT2 (chaperonin-containing T-complex subunit CCT2): conditional, homozygous diploid, reduced temperature (14°C), <5% contain bipolar spindles; spindles in binucleate cells often fail to align through the bud neck PMID:7916460; conditional, classical genetics, elevated temperature (37°C), abnormal and decreased tubular staining confined to the mother cell; abnormal diffuse nuclear staini PMID:7908441
- CCT3 (chaperonin-containing T-complex subunit CCT3): conditional, homozygous diploid, reduced temperature (14°C), bipolar spindles are observed infrequently PMID:7916460
- CDC15 (serine/threonine protein kinase CDC15): conditional, classical genetics, nonpermissive temperature (37°C), cells arrest as large-budded with two completely divided nuclei and elongated spindles PMID:8668128; conditional, classical genetics, elevated temperature (37°C), metaphase spindles are oriented abnormally with regard to the mother-bud axis PMID:22385961; repressible, homozygous diploid, meiotic anaphase II, fail to disassemble meiosis II spindles; late anaphase II spindles become extended and eventually fr PMID:32788308
- CDC48 (AAA family ATPase CDC48): conditional, classical genetics, elevated temperature (37°C) | alpha-factor block release, elongated spindles do not disassemble, but instead collapse into medium length spindles which persis PMID:14636562; conditional, classical genetics, elevated temperature (38.5°C), 47% of large-budded, metaphase-arrested cells contain a short misoriented spindle that is not aligne PMID:20483956
- CDC55 (protein phosphatase 2A regulatory subunit CDC55): null, homozygous diploid, sporulation medium, mutant forms either short of no spindles, and do not separate SPBs during meiosis PMID:21690311; reduction of function, classical genetics, alpha factor block release, accelerated spindle elongation; 60 minutes after G1 release ~31% of mutant cells have long spindles, PMID:32591482; null, classical genetics, metaphase spindle length is longer in the null mutant, and maximum spindle elongation rates in anaph PMID:40576560
- CIN1 (Cin1p): null, classical genetics, reduced temperature (11°C), large budded cells have reduced microtubule structures; elongated late mitotic spindles are absent a PMID:2403635
- CIN2 (GTPase-activating protein CIN2): null, classical genetics, reduced temperature (11°C), large budded cells have reduced microtubule structures; elongated late mitotic spindles are absent a PMID:2403635
- CIN4 (Arf family GTPase CIN4): null, classical genetics, reduced temperature (11°C), large budded cells have reduced microtubule structures; elongated late mitotic spindles are absent a PMID:2403635
- CIN8 (kinesin motor protein CIN8): null, classical genetics, spindle length shorter in both metaphase and anaphase PMID:9813090
- CLB3 (B-type cyclin CLB3): null, classical genetics, 12 minute delay in spindle formation PMID:32553169; reduction of function, classical genetics, decreased time from spindle formation to elongation PMID:32553169
- CNM67 (Cnm67p): null, homozygous diploid, misorientation of the mitotic spindle, some with random orientation; multinucleate cells often have  PMID:9571234
- CRN1 (coronin): null, classical genetics PMID:9822583
- DAD2 (Dad2p): conditional, classical genetics, elevated temperature (37°C), large-budded cells arrest, the majority displaying short mitotic spindles and a minority with partia PMID:11756468
- DAM1 (Dam1p): reduction of function, classical genetics PMID:30546002
- DGK1 (diacylglycerol kinase): null, classical genetics, spindle bending, prolonged anaphase, and reduced maximal interpolar distance, suggesting that a redu PMID:41060802
- DYN1 (dynein heavy chain): null, classical genetics, spindle is misoriented PMID:22535527; dominant negative, classical genetics, >50% of cells have mispositioned anaphase spindles PMID:31364990; dominant negative, classical genetics, ~5-10% of cells have mispositioned anaphase spindles PMID:31364990; 2 more
- ECO1 (Eco1p): conditional, classical genetics, elevated temperature (37°C), cells exhibit elongated spindles PMID:9990855
- ESP1 (separase): conditional, homozygous diploid, elevated temperature (36°C), multipolar spindles; accumulates spindle pole bodies PMID:3072479
- FAB1 (1-phosphatidylinositol-3-phosphate 5-kinase): conditional, classical genetics, elevated temperature (37°C), aberrant spindle position PMID:7663021
- FIG2 (Fig2p): null, homozygous diploid, zygotic spindle misaligned; partially suppressed by sorbitol (1M) PMID:12455698
- FIN1 (Fin1p): overexpression, classical genetics, metaphase arrested, spindles collapse, with unseparated spindle poles and long astral microtubules PMID:17173039; overexpression, classical genetics, mutant cells have monopolar spindles instead of bipolar spindles PMID:19948764
- FKH2 (forkhead family transcription factor FKH2): null, classical genetics, large-budded cells with a small spindle, cells with a fragmented spindle and incompletely separated  PMID:10899128
- GCN5 (histone acetyltransferase GCN5): null, classical genetics, short spindles; delayed elongation in metaphase PMID:18039853
- GLC7 (type 1 serine/threonine-protein phosphatase catalytic subunit GLC7): conditional, classical genetics, elevated temperature (37°C), large, dumbbell-shaped cells arrest with short mitotic spindles that often display abnormal thickeni PMID:7791785
- HSF1 (stress-responsive transcription factor HSF1): conditional, classical genetics, elevated temperature (37°C), unduplicated spindle pole body with enlarged half-bridge PMID:9296388
- KAP123 (karyopherin KAP123): null, classical genetics, 57% of large-budded cells contain nuclei positioned in the mother cell, and a high frequency of cell PMID:19761543
- KAR1 (Kar1p): conditional, classical genetics, elevated temperature (36°C), spindle plaque is concave and embedded in a deep invagination of the nuclear envelope compared to a  PMID:3030557; conditional, classical genetics, elevated temperature (37°C), cells arrest with a monopolar spindle: a single MT array nucleated from one SPB associated with one  PMID:8070654
- KAR3 (Kar3p): null, classical genetics, metaphase, initially shorter with decreased maximum metaphase spindle length relative to wt PMID:36884292
- KAR9 (Kar9p): reduction of function, classical genetics PMID:17251549; null, classical genetics, metaphase spindles are oriented abnormally with regard to the mother-bud axis PMID:22385961; overexpression, classical genetics, metaphase spindle is often completely translocated into the bud PMID:26906737; 1 more
- KIP1 (Kip1p): null, classical genetics, spindle length shorter in metaphase PMID:9813090
- KIP3 (tubulin-dependent ATPase KIP3): null, classical genetics, spindle length longer in both metaphase and anaphase PMID:9813090; null, classical genetics, cdc15-2, anaphase arrested cells, excessive anaphase spindle elongation termed the lasso morphology where the spindle wraps along the  PMID:24616221
- MCD1 (kleisin alpha): conditional, classical genetics, elevated temperature (36°C), spindles incompletely elongated across the mother-daughter neck or only present in the mother cell PMID:9491073; repressible, classical genetics, spindles are longer than wild-type PMID:25318669
- MCM1 (transcription factor MCM1): reduction of function, classical genetics PMID:12509445
- MEK1 (serine/threonine protein kinase MEK1): null, homozygous diploid, meiotic metaphase I, longer spindle length compared to wildtype cells prior to the onset of anaphase I PMID:37018287
- MIF2 (Mif2p): conditional, classical genetics, elevated temperature (38°C), increased proportion of large budded cells with short unelongated or discontinuous/broken spindles;  PMID:8408221
- MLP2 (Mlp2p): null, classical genetics, spindles are short and some cells have two spindle pole bodies PMID:16027220
- MPS1 (serine/threonine/tyrosine protein kinase MPS1): conditional, homozygous diploid, elevated temperature (36°C), disorganized microtubule arrays; lack mitotic spindles with straight MT bundles; mutant contains a s PMID:1869587; conditional, classical genetics, cdc34-2 block release, defective discontinuous/sparse spindles in cells released from a cdc34-2 block and depleted of Cdc20 PMID:15668173; conditional, classical genetics, cdc34-2 block release, spindle length increases, some discontinuity in the middle, with centromere mono-orientation on the  PMID:18060784
- MPS2 (Mps2p): conditional, homozygous diploid, elevated temperature (36°C), disorganized microtubule (MT) arrays with two unconnected MT foci; lacks mitotic spindles with strai PMID:1869587; conditional, classical genetics, elevated temperature (37°C), >75 % of large budded cells arrest with a monopolar spindle, a single MT array nucleated from one SP PMID:16923827
- MPS3 (Mps3p): conditional, classical genetics, elevated temperature (36°C), 80% of large budded cells arrest with a monopolar spindle, a single microtubule array nucleated from PMID:12486115; conditional, classical genetics, permissive temperature (23°C), 17% of large budded cells arrest with a monopolar spindle, a single microtubule array nucleated from PMID:12486115; conditional, classical genetics, elevated temperature (37°C), contain short spindles in mononucleate large budded cells and the axis is not parallel to the long a PMID:12493774; 8 more
- NBP1 (Nbp1p): conditional, classical genetics, elevated temperature (37°C) | alpha factor block release, large-budded arrest with defective spindle; 16% of cells contain a monopolar spindle, a functional S PMID:21785410; null, classical genetics, alpha factor block release, large-budded cells with defective spindle accumulate; some cells contain a monopolar spindle, while  PMID:21785410
- NDC1 (Ndc1p): conditional, classical genetics, reduced temperature (14°C), duplicated SPB fails to get inserted into the nuclear envelope, and lacks microtubules on the nuclea PMID:8349727
- NDC80 (kinetochore-associated Ndc80 complex subunit NDC80): conditional, classical genetics, elevated temperature (36°C) | alpha-factor block release, one post anaphase spindle pole is associated with a large nuclear mass containing most of the DNA, w PMID:9585415
- NDD1 (Ndd1p): unspecified, classical genetics PMID:17122856
- NIP100 (Nip100p): null, classical genetics, spindle is misoriented PMID:22535527
- NOP56 (snoRNP complex protein NOP56): overexpression, classical genetics PMID:15022016
- NPL4 (nuclear protein localization protein 4): conditional, classical genetics, elevated temperature (37°C) | nocodazole block release, into, elongated spindles do not disassemble, but instead collapse into abnormal medium length spindles PMID:14636562
- NUD1 (Nud1p): conditional, classical genetics, elevated temperature (37°C), 28% of large-budded cells (80% total), have a misoriented spindle retained in the mother cell; 2% ha PMID:11101520; conditional, classical genetics, elevated temperature (37°C), metaphase spindles are oriented abnormally with regard to the mother-bud axis PMID:22385961; conditional, classical genetics, elevated temperature (37°C), anaphase spindles are mispositioned and not aligned along the mother-daughter cell axis PMID:23579499
- OKP1 (Okp1p): conditional, classical genetics, elevated temperature (37°C) | alpha-factor block release, severe spindle defect; spindle poles separate but there is no detectable anaphase spindle, kinetocho PMID:19952112
- OLE1 (stearoyl-CoA 9-desaturase): conditional, classical genetics, anaphase | elevated temperature (34°C), spindle elongation and nuclear division occur at a slower rate in the mutant relative to wt; exacerb PMID:41060802
- PDS1 (securin): conditional, classical genetics, alpha factor block release, reduced quantity of cells with short spindles at 60 min. post release (23% vs 41%) and with long spi PMID:32591482
- PRP16 (DEAH-box RNA helicase PRP16): unspecified, classical genetics, extremely short or undetectable spindles PMID:11606525
- PRP19 (E3 ubiquitin-protein ligase PRP19): unspecified, classical genetics, extremely short or undetectable spindles PMID:11606525
- RFA1 (replication factor A subunit protein RFA1): overexpression, classical genetics, short mitotic spindles PMID:18617996
- RFC1 (replication factor C subunit 1): conditional, classical genetics, reduced temperature (14°C), arrest with short spindles and numerous cytoplasmic microtubules PMID:8264593
- SCM3 (Scm3p): repressible, classical genetics, large budded cells contain short spindles (96%) that either span the mother-daughter neck, or remain PMID:17569568
- SHE1 (She1p): null, classical genetics PMID:18194531; overexpression, classical genetics, spindle is misoriented PMID:22535527; overexpression, classical genetics, severe spindle orientation defect; shorter spindle displacements biased towards the mother cell cort PMID:23142046
- SLK19 (Slk19p): null, homozygous diploid, meiosis I, weakened spindle midzone and short spindles that is especially evident in mid-anaphase of meiosis I PMID:37530060
- SLN1 (histidine kinase): conditional, classical genetics, elevated temperature (37°C) | metaphase-block release, persistence of elongated spindles after release of metaphase synchronized cells, suggestive of a del PMID:32265285
- SLX5 (SUMO-targeted ubiquitin ligase complex subunit SLX5): null, classical genetics, spindle mispositioning, occurrence of fish hook spindles, and aberrant spindle kinetics PMID:23785440
- SLX8 (SUMO-targeted ubiquitin ligase complex subunit SLX8): null, classical genetics, spindle mispositioning, occurrence of fish hook spindles, and aberrant spindle kinetics PMID:23785440
- SMC5 (DNA repair ATPase SMC5): conditional, classical genetics, reduced temperature (18°C) | alpha factor block release, noticeable fraction of synchronized mitotic cells contain anaphase spindles with unsegregated nuclea PMID:25135640; conditional, classical genetics, permissive temperature, average spindle length is increased from 1.18 ± 0.29 μm in wt G2/M phase cells to 1.32 ± 0.33 μm in  PMID:42597752
- SNF1 (AMP-activated serine/threonine-protein kinase catalytic subunit SNF1): null, classical genetics, 30% of metaphase spindles are misoriented with respect to the cell polarity axis PMID:29643469
- SPC110 (Spc110p): overexpression, classical genetics, >96% of the cells fail to assemble a bipolar spindle; defective monopolar spindles emanate from a si PMID:32374651; overexpression, classical genetics, metaphase arrested, overexpression of a C-toxic fragment results in irreversible disruption of stable metaphase spindles PMID:32374651; reduction of function, classical genetics, early anaphase | alpha factor block release, percentage of early anaphase cells with asymmetric spindles (less tubulin at the spindle end closer  PMID:36259662
- SPC29 (Spc29p): conditional, classical genetics, elevated temperature (36°C) | alpha-factor block release, disorganized microtubule (MT) arrays or short MT arrays with monopolar spindles (86.5%) and a few no PMID:19269975
- SPC42 (Spc42p): null, heterozygous diploid, elevated proportion of cells displaying hyperelongated spindles, some with a fish-hook appearance; i PMID:23825022
- SPC72 (gamma-tubulin complex subunit SPC72): conditional, classical genetics, elevated temperature (37°C) | alpha-factor block release, spindle elongation and orientation defects PMID:9670012; conditional, classical genetics, elevated temperature (37°C), >75% of large budded cells contain short bipolar spindles similar to preanaphase spindles, while <10 PMID:9606209
- SPC97 (gamma-tubulin-complex subunit SPC97): conditional, classical genetics, elevated temperature (37°C) | alpha-factor block release, 27% of large budded cells arrest with a short spindle, 63% with one focus of MT organization in the  PMID:9130700; conditional, classical genetics, elevated temperature (37°C) | alpha-factor block release, 86% of large budded cells arrest with a monopolar spindle and single SPB often associated with eithe PMID:9130700; overexpression, classical genetics, short mitotic spindles PMID:18617996
- SPC98 (Spc98p): conditional, classical genetics, elevated temperature (37°C), anaphase spindles are missing in large-budded cells; short bundles of nuclear microtubules (MTs) wer PMID:8670895; overexpression, classical genetics, >85% arrest as large-budded cells with three spindle morphologies: a short metaphase-like spindle or PMID:8670895; null, heterozygous diploid, elevated proportion of cells displaying hyperelongated spindles, some with a fish-hook appearance; i PMID:23825022
- SPS1 (putative serine/threonine protein kinase SPS1): null, homozygous diploid, meiotic anaphase II, fail to disassemble meiosis II spindles; accumulate elongated and fragmented spindles in late anapha PMID:32788308; null, homozygous diploid, meiotic anaphase II, fail to disassemble meiosis II spindles; accumulate elongated, fragmented and supernumerary microtub PMID:32788308
- SSE1 (adenyl-nucleotide exchange factor SSE1): null, classical genetics, increased spindle length PMID:22908312
- STU1 (Stu1p): null, classical genetics, large budded cells with undivided DNA at the mother-bud neck lack a typical bipolar spindle and cont PMID:7806575; conditional, classical genetics, elevated temperature (37°C), arrested cells lack normal bipolar preanaphase spindles; cells contain abnormally long and numerous  PMID:12058056
- STU2 (Stu2p): repressible, classical genetics, >80% of cells arrest with pre-anaphase spindles; avg spindle length decreases from 1.25 ± 0.28 μm in PMID:11553724; reduction of function, classical genetics, transient spindle regression is more frequent than in wt cells, and maximum spindle elongation rate  PMID:40576560
- SWM1 (Swm1p): null, classical genetics, elevated temperature (37°C), delayed formation and increased persistence of elongated spindles indicative of a delay in both the  PMID:15060174
- TEM1 (Ras family GTPase TEM1): conditional, classical genetics, elevated temperature (37°C), metaphase spindles are oriented abnormally with regard to the mother-bud axis PMID:22385961
- TUB1 (alpha-tubulin TUB1): conditional, classical genetics, reduced temperature (15°C) PMID:7622604; null, heterozygous diploid, pre-anaphase, hemizygous diploid has shorter pre-anaphase spindles than wt cells, and spindle length is more varia PMID:36719400; null, classical genetics, α-factor block release, avg spindle length lags in synchronized Tub3-only cells following release from a G1 phase block comp PMID:40711471
- TUB2 (beta-tubulin): conditional, homozygous diploid, reduced temperature (14°C), cells lack a typical short spindle, have short nuclear microtubules, and longer than normal cytoplas PMID:7806575; reduction of function, classical genetics PMID:30674462; null, heterozygous diploid, pre-anaphase, hemizygous diploid has shorter pre-anaphase spindles than wt cells PMID:36719400
- TUB3 (alpha-tubulin TUB3): null, classical genetics, 5-fold increase in anaphase spindles with a fishhook (bent) morphology during late anaphase in Tub1- PMID:40711471; null, classical genetics, α-factor block release, bipolar spindles form significantly sooner in synchronized Tub1-only cells following release from a  PMID:40711471
- TUB4 (gamma-tubulin): conditional, classical genetics, elevated temperature (37°C) PMID:8707827; conditional, classical genetics, elevated temperature (37°C), 86% of mitotic spindles are monopolar, 9% are short bipolar spindles and 5% are normal; many cells c PMID:8707828; repressible, classical genetics, as viability decreases >90% of large-budded cells contain either a short bipolar spindle (62%), a mo PMID:8707828; 4 more
- TVP38 (Tvp38p): null, classical genetics PMID:18194531
- UBA4 (Uba4p): null, classical genetics PMID:18194531
- ULP2 (SUMO protease ULP2): null, classical genetics, spindles have thick bars of staining and brightly staining microtubule clusters PMID:10713161
- YHS7 (mRNP network protein YHS7): null, classical genetics PMID:18194531

Further genes annotated to more specific terms (4):
BUB1, ISC1, RFC2, TOF1

Phenotype: spindle morphology: abnormal
The size, shape, or appearance of the mitotic or meiotic spindle.
Child terms with annotated genes: spindle morphology: abnormal (hydroxyurea) (10)
